Organism: Homo sapiens
Source: Harmonizome dataset GO Biological Process Annotations 2025
Set type: biological process
Association: gene-biological process associations from curated gene annotations
Measurement: association by literature curation

Genes (101):
OR1D2, OR51I1, GFY, BBS4, OR5AN1, SLC24A4, OR5B17, OR5M8, OR5D14, UBR3, OR5D13, OR5M3, OR2M4, OR6C2, OR8B8, OR5B12, OR52A5, OR8B3, OR5D3, NXNL2, ADCY8, UGT2A1, OR5D18, OR1Q1, CALHM3,
OR9Q2, OR10J1, OR10A5, OR10J5, OR8D1, OR5AC2, OR1D5, DRD2, OR1D4, OR2D2, OR3A2, OR4D1, GNAS, OR8G3, OR6C3, GNAL, OR9G4, OR8D4, OR8H3, OR5L1, OR51M1, CNGB1, TAAR5, OR10A3, OR8H2,
MKKS, OR5M10, OR6A2, OR8H1, ITPR3, TAAR6, SYT10, OR8A1, OR8B2, OR5I1, OR51V1, OR5AK2, OR51B6, OR5B3, OR1C1, OR5M1, OBP2B, OR8G5, OR5AP2, RIC8B, OR9Q1, CD36, OMP, OR5T3, OR1E1,
OR7A5, OR51B4, OR51B5, OR51I2, OBP2A, OR5F1, OR52A1, OR8D2, BEST2, TAAR9, OR8G1, OR5T1, OR1E2, OR5B2, OR5T2, OR52D1, C5AR1, OR5M9, OR8B4, OR2S2, OR5B21, OR5L2, OR5D16, OR8I2, OR8B12,
OR9I1

Gene set: sensory perception of chemical stimulus
The series of events required for an organism to receive a sensory chemical stimulus, convert it to a molecular signal, and recognize and characterize the signal. This is a neurological process. (Gene Ontology, GO_0007606)
Link: http://amigo.geneontology.org/amigo/term/GO:0007606
